# peptide-methionine (S)-S-oxide reductase activity

Organism: Caenorhabditis elegans
Source: Gene Ontology annotations
Aspect: molecular function
Evidence codes: IBA biological aspect of ancestor; IDA direct assay; IEA electronic annotation

Catalysis of the reaction: L-methionyl-[protein] + [thioredoxin]-disulfide + H2O = L-methionyl-(S)-S-oxide-[protein] + [thioredoxin]-dithiol.

Genes annotated directly (1):
- msra-1 (peptide-methionine (S)-S-oxide reductase): enables, IDA PMID:15639227; IEA; IBA

Identifier: GO:0008113
Synonyms: methionine sulfoxide (protein) reductase activity; peptide-methionine-(S)-S-oxide reductase activity; protein-methionine-S-oxide reductase activity
Parent terms: is a oxidoreductase activity, acting on a sulfur group of donors, disulfide as acceptor; is a catalytic activity, acting on a protein
